# L-alanine transmembrane transporter activity

Organism: Gallus gallus
Source: Gene Ontology annotations
Aspect: molecular function
Evidence codes: IBA biological aspect of ancestor; IEA electronic annotation

Enables the transfer of L-alanine from one side of a membrane to the other. L-alanine is the L-enantiomer of 2-aminopropanoic acid.

Genes annotated directly (2):
- SLC1A4 (solute carrier family 1 member 4): enables, IBA; IEA
- SLC36A4 (solute carrier family 36 member 4): enables, IBA; IEA

Identifier: GO:0015180
Parent terms: is a L-amino acid transmembrane transporter activity; is a alanine transmembrane transporter activity
